microRNA set: cone photoreceptor outer segment (GO:0120199)
Species: Homo sapiens
Database: miEAA, GO Annotations indirect mature

microRNAs (120):
- hsa-miR-561-5p
- hsa-miR-940
- hsa-miR-6771-5p
- hsa-miR-6828-5p
- hsa-miR-548t-3p
- hsa-miR-371a-5p
- hsa-miR-6832-5p
- hsa-miR-5699-3p
- hsa-miR-548at-3p
- hsa-miR-4668-5p
- hsa-miR-5008-5p
- hsa-miR-6746-5p
- hsa-miR-5189-5p
- hsa-miR-3188
- hsa-miR-944
- hsa-miR-3664-3p
- hsa-miR-373-5p
- hsa-miR-508-5p
- hsa-miR-4421
- hsa-miR-1303
- hsa-miR-2114-5p
- hsa-miR-4252
- hsa-miR-371b-5p
- hsa-miR-510-3p
- hsa-miR-4695-5p
- hsa-miR-6715a-3p
- hsa-miR-6720-5p
- hsa-miR-4316
- hsa-miR-10b-5p
- hsa-miR-6849-3p
- hsa-miR-193b-5p
- hsa-miR-6499-3p
- hsa-miR-372-5p
- hsa-miR-3622b-5p
- hsa-miR-1292-3p
- hsa-miR-5588-3p
- hsa-miR-548ay-3p
- hsa-miR-6884-5p
- hsa-miR-548as-3p
- hsa-miR-6776-3p
- hsa-miR-4722-5p
- hsa-miR-519e-5p
- hsa-miR-4768-3p
- hsa-miR-136-5p
- hsa-miR-6089
- hsa-miR-1247-3p
- hsa-miR-5690
- hsa-miR-20b-3p
- hsa-miR-4683
- hsa-miR-10a-5p
- hsa-miR-140-3p
- hsa-miR-6086
- hsa-miR-4793-3p
- hsa-miR-4310
- hsa-miR-6860
- hsa-miR-4647
- hsa-miR-1827
- hsa-miR-485-5p
- hsa-miR-616-5p
- hsa-miR-4797-5p
- hsa-miR-7703
- hsa-miR-6807-5p
- hsa-miR-4509
- hsa-miR-6808-5p
- hsa-miR-593-5p
- hsa-miR-411-5p
- hsa-miR-4302
- hsa-miR-939-3p
- hsa-miR-3187-5p
- hsa-miR-455-3p
- hsa-miR-629-3p
- hsa-miR-501-5p
- hsa-miR-5197-5p
- hsa-miR-1324
- hsa-miR-6516-5p
- hsa-miR-6893-5p
- hsa-miR-6720-3p
- hsa-miR-18b-3p
- hsa-miR-556-5p
- hsa-miR-583
- hsa-miR-6802-3p
- hsa-miR-4311
- hsa-miR-658
- hsa-miR-4662b
- hsa-miR-548aa
- hsa-miR-339-5p
- hsa-miR-196a-3p
- hsa-miR-1276
- hsa-miR-6830-5p
- hsa-miR-665
- hsa-miR-2467-5p
- hsa-miR-766-3p
- hsa-miR-4649-3p
- hsa-miR-3613-3p
- hsa-miR-183-5p
- hsa-miR-3975
- hsa-miR-377-5p
- hsa-miR-5586-3p
- hsa-miR-483-5p
- hsa-miR-1270
- hsa-miR-515-5p
- hsa-miR-7977
- hsa-miR-3914
- hsa-miR-759
- hsa-miR-873-5p
- hsa-miR-1285-3p
- hsa-miR-27b-5p
- hsa-miR-7157-5p
- hsa-miR-620
- hsa-miR-548ap-3p
- hsa-miR-6801-5p
- hsa-miR-4433a-3p
- hsa-miR-6851-3p
- hsa-miR-510-5p
- hsa-miR-612
- hsa-miR-4733-5p
- hsa-miR-4426
- hsa-miR-3166
- hsa-miR-661
- hsa-miR-6512-3p
